Relations of Homo sapiens IQGAP1 in MSigDB transcription factor motif sets, through Pathway Commons

IQGAP1 has its expression controlled by ELF1; GABPA; GABPB1; GABPB2; GATA6; MAFG; NFE2L1; PAX4; SP1; TCF3.